Niemann-Pick disease type C1
Xenopus tropicalis, Alliance of Genome Resources disease annotations

A Niemann-Pick disease that has material basis in an autosomal recessive mutation of the NPC1 gene on chromosome 18q11.2.

Identifier: DOID:0070113
Synonyms: Neurovisceral Storage Disease with Vertical Supranuclear Ophthalmoplegia; Niemann Pick Disease, Chronic Neuronopathic Form; Niemann Pick disease, Subacute Juvenile Form; Niemann-Pick disease type C1, adult form; Niemann-Pick disease type C1, juvenile form; Niemann-Pick disease with cholesterol esterification block
Parent terms: is a Niemann-Pick disease
Evidence codes: IEA electronic annotation

Associated genes (2):
- npc1 (NPC intracellular cholesterol transporter 1): implicated via orthology, IEA based on NCR1 (Sce), NPC1 (Hsa), Npc1 (Mmu), Npc1a (Dme)
- npc1l1 (NPC1 like 1): implicated via orthology, IEA based on NCR1 (Sce)
